Organism: Macaca mulatta
Source: Gene Ontology annotations
Aspect: biological process
Evidence codes: IEA electronic annotation; ISS sequence or structural similarity

Genes annotated directly (1):
- CLEC7A (C-type lectin domain containing 7A): involved in, IEA; ISS

GO term: detection of molecule of fungal origin
The series of events in which a stimulus from a molecule of fungal origin is received and converted into a molecular signal.
Identifier: GO:0032491
Synonyms: detection of fungal associated molecule; detection of fungus associated molecule
Parent terms: is a response to molecule of fungal origin; is a detection of chemical stimulus; is a detection of external biotic stimulus
